Organism: Homo sapiens
Source: Gene Ontology annotations
Aspect: biological process
Evidence codes: IBA biological aspect of ancestor; IDA direct assay; IEA electronic annotation; IMP mutant phenotype; ISS sequence or structural similarity

Genes annotated directly (3):
- ABCG2 (ATP binding cassette subfamily G member 2 (JR blood group)): involved in, ISS
- SLC27A1 (solute carrier family 27 member 1): involved in, IDA (has target start location cytoplasmic side of plasma membrane; has target end location external side of plasma membrane) PMID:28035674
- SLC5A6 (solute carrier family 5 member 6): involved in, IDA PMID:10329687; IDA PMID:15561972; IDA PMID:19211916; IDA PMID:20980265; 8 more

GO term: biotin transport
The directed movement of biotin into, out of or within a cell, or between cells, by means of some agent such as a transporter or pore. Biotin is cis-tetrahydro-2-oxothieno(3,4-d)imidazoline-4-valeric acid; the (+) enantiomer is very widely distributed in cells and serves as a carrier in a number of enzymatic beta-carboxylation reactions.
Identifier: GO:0015878
Synonyms: vitamin B7 transport; vitamin H transport
Parent terms: is a monocarboxylic acid transport; is a vitamin transport; is a nitrogen compound transport; is a sulfur compound transport
Child terms with annotated genes: biotin import across plasma membrane (2)
